Organism: Mus musculus
Source: singleCellBase
Tissue: Limb

Markers, PMID 31284824 (4):
Hcn4 Isl1 Shox2 Tbx3

Cell type: San, Limb
Papers: Transcriptomic Profiling of the Developing Cardiac Conduction System at Single-Cell Resolution
